# SNRPD2

Organism: Homo sapiens
Source: miEAA, NPInter mature

microRNAs (17):
hsa-miR-1324, hsa-miR-514b-3p, hsa-miR-148b-3p, hsa-miR-885-3p, hsa-miR-1182, hsa-miR-371a-3p, hsa-miR-3174, hsa-miR-627-5p, hsa-miR-505-3p, hsa-miR-4301, hsa-miR-140-3p, hsa-miR-513c-5p, hsa-miR-421, hsa-miR-149-3p, hsa-miR-21-3p, hsa-miR-22-3p, hsa-miR-708-3p
